Organism: Homo sapiens
Source: Enrichr library GWAS Catalog 2025
Set type: genes mapped to variants associated with a trait
Resource: https://www.ebi.ac.uk/gwas

Genes (24):
BLTP3A, FGFR3, MYC, SLC14A1, LSP1, APOBEC3A, GSTM1, TERT, CLK3, CBX6, CLPTM1L, CWC27, CYP1A2, TMEM129, ACTRT3, LRRC34, MYNN, TACC3, TP63, CCNE1, PSCA, SLC14A2, CDKAL1, NAT2

Set: BLADDER CANCER
